GO term: mRNA cap binding
Species: Schizosaccharomyces pombe
Database: Gene Ontology annotations
Description: Binding to a 7-methylguanosine (m7G) group or derivative located at the 5' end of an mRNA molecule.
Identifier: GO:0098808
Parent terms: is a RNA cap binding; is a mRNA binding
Aspect: molecular function
Evidence codes: EXP inferred from experiment; IEA electronic annotation

Genes annotated directly (2):
- dcp2 (mRNA-decapping complex catalytic subunit Dcp2): enables, EXP PMID:28533364
- moe1 (translation initiation factor eIF3d): enables, IEA
